Gene list: neuromast hair cell differentiation (GO:0048886)
Species: Danio rerio
Database: FishEnrichr library GO Biological Process 2018
Set type: genes annotated to a Gene Ontology biological process

Genes (14):
atoh1a, atp1b2b, atp6v0d1, dcdc2b, eya4, irx4a, kremen1, mcoln1a, mcoln1b, mgat5, neurod1, pho, prox1a, slc44a4
